ATF6B (Homo sapiens): relations recorded in curated interaction databases

ATF6B interacts with AK4 (IntAct/BioGRID) [PMID 26186194, 28514442, 33961781]; ATF6 (IntAct/BioGRID/HPRD) [PMID 11158310, 23661758]; BTNL2 (BioGRID) [PMID 33961781]; BTNL3 (BioGRID) [PMID 33961781]; CANT1 (BioGRID) [PMID 26186194]; CANX (BioGRID) [PMID 35271311]; CDK6 (IntAct/BioGRID) [PMID 22094256]; CHRNA9 (BioGRID) [PMID 26186194]; CHRND (IntAct/BioGRID) [PMID 28514442]; CLEC12B (BioGRID) [PMID 33961781]; CLEC2D (IntAct/BioGRID) [PMID 28514442]; CLGN (BioGRID) [PMID 33961781]; CPT2 (BioGRID) [PMID 26186194]; CREBZF (IntAct/BioGRID) [PMID 23661758]; DNAJC1 (BioGRID) [PMID 33957083]; DNAJC16 (BioGRID) [PMID 33957083]; DNAJC25 (BioGRID) [PMID 33957083]; EDDM3B (BioGRID) [PMID 33961781]; ERLEC1 (IntAct/BioGRID) [PMID 26186194, 28514442, 33961781]; FAXC (BioGRID) [PMID 33961781]; FBXO2 (BioGRID) [PMID 33961781]; GLS (BioGRID) [PMID 26186194]; GNB1 (BIND) [PMID 15953418]; GPIHBP1 (BioGRID) [PMID 33961781]; HLA-E (IntAct/BioGRID) [PMID 26186194, 28514442, 33961781].
ATF6B interacts with HNF4A (BIND) [PMID 14988562]; HNRNPH1 (BioGRID) [PMID 26760575]; HSPA14 (BioGRID) [PMID 35271311]; IL7 (BioGRID) [PMID 33961781]; ITM2B (BioGRID) [PMID 26186194]; KCNC3 (BioGRID) [PMID 33961781]; LHX8 (BioGRID) [PMID 32296183]; LYRM7 (IntAct/BioGRID) [PMID 26186194, 28514442, 33961781]; MARCHF3 (BioGRID) [PMID 32614325]; MAX (BIND) [PMID 12808131]; MBTPS1 (HPRD) [PMID 11163209]; MBTPS2 (HPRD) [PMID 11163209]; MOV10 (BioGRID) [PMID 22658674]; MPPE1 (IntAct/BioGRID) [PMID 28514442, 33961781]; NFYA (BioGRID) [PMID 11158310]; NFYC (BioGRID/HPRD) [PMID 11158310]; NXF1 (BioGRID) [PMID 22658674]; OR1M1 (BioGRID) [PMID 33961781]; OS9 (IntAct/BioGRID) [PMID 28514442, 33961781]; OXSM (IntAct/BioGRID) [PMID 26186194, 28514442]; PCDHB11 (IntAct/BioGRID) [PMID 28514442]; PHOX2A (HPRD) [PMID 10644760]; PICALM (BioGRID) [PMID 26186194]; PIGH (BioGRID) [PMID 33961781]; PPP1R9A (IntAct/BioGRID) [PMID 28514442, 33961781].
ATF6B interacts with PTCH1 (BioGRID) [PMID 26186194]; RAB2A (BioGRID) [PMID 26186194]; RAB7A (BioGRID) [PMID 34432599]; RBM33 (BioGRID) [PMID 26186194]; RIGI (BioGRID) [PMID 32513696]; RNF139 (BioGRID) [PMID 32614325]; RWDD2B (IntAct/BioGRID) [PMID 26186194, 28514442, 33961781]; SEC63 (BioGRID) [PMID 33957083]; TAF1 (BIND) [PMID 12808131]; TBC1D15 (IntAct/BioGRID) [PMID 28514442, 33961781]; TEX15 (IntAct/BioGRID) [PMID 26186194, 28514442, 33961781]; TGOLN2 (BioGRID) [PMID 35696571]; TMED6 (IntAct/BioGRID) [PMID 28514442, 33961781]; XBP1 (IntAct/BioGRID) [PMID 23661758]; ZDHHC12 (BioGRID) [PMID 33961781]; ZNRF4 (BioGRID) [PMID 32614325].
ATF6B is in a complex with ATF6 (IntAct) [PMID 14681455, 23661758, 28186491, 32046286]; CREBZF (IntAct) [PMID 14681455, 23661758, 24155933, 28186491, 32046286]; XBP1 (IntAct) [PMID 14681455, 17765680, 23661758, 28186491, 32046286].